Organism: Homo sapiens
Source: Enrichr library CellMarker Augmented 2021
Set type: marker genes of a cell type
Resource: http://biocc.hrbmu.edu.cn/CellMarker/

Genes (99):
- A2M (alpha-2-macroglobulin)
- ABCA8 (ATP binding cassette subfamily A member 8)
- ACKR1 (atypical chemokine receptor 1 (Duffy blood group))
- ACVRL1 (activin A receptor like type 1)
- ADCY4 (adenylate cyclase 4)
- ADGRF5 (adhesion G protein-coupled receptor F5)
- ADGRL4 (adhesion G protein-coupled receptor L4)
- AEBP1 (AE binding protein 1)
- ANGPT2 (angiopoietin 2)
- APLNR (apelin receptor)
- AQP1 (aquaporin 1 (Colton blood group))
- ARHGEF15 (Rho guanine nucleotide exchange factor 15)
- BCL6B (BCL6B transcription repressor)
- BGN (biglycan)
- C1QA (complement C1q A chain)
- C1QB (complement C1q B chain)
- C1QC (complement C1q C chain)
- C1QTNF5 (C1q and TNF related 5)
- C7 (complement C7)
- CALCRL (calcitonin receptor like receptor)
- CCL14 (C-C motif chemokine ligand 14)
- CD34 (CD34 molecule)
- CD93 (CD93 molecule)
- CDH2 (cadherin 2)
- CDH5 (cadherin 5)
- CLDN5 (claudin 5)
- CLEC14A (C-type lectin domain containing 14A)
- CLEC1A (C-type lectin domain family 1 member A)
- CNRIP1 (cannabinoid receptor interacting protein 1)
- CRHBP (corticotropin releasing hormone binding protein)
- CYYR1 (cysteine and tyrosine rich 1)
- DCN (decorin)
- ECSCR (endothelial cell surface expressed chemotaxis and apoptosis regulator)
- EDNRB (endothelin receptor type B)
- EMCN (endomucin)
- ENPP2 (ectonucleotide pyrophosphatase/phosphodiesterase 2)
- ERG (ETS transcription factor ERG)
- ESAM (endothelial cell adhesion molecule)
- FAM107A (family with sequence similarity 107 member A)
- FGD5 (FYVE, RhoGEF and PH domain containing 5)
- FHL5 (four and a half LIM domains 5)
- FLT1 (fms related receptor tyrosine kinase 1)
- GALNT15 (polypeptide N-acetylgalactosaminyltransferase 15)
- GGT5 (gamma-glutamyltransferase 5)
- GIMAP4 (GTPase, IMAP family member 4)
- GIMAP8 (GTPase, IMAP family member 8)
- GJA4 (gap junction protein alpha 4)
- GPIHBP1 (glycosylphosphatidylinositol anchored high density lipoprotein binding protein 1)
- GPR4 (G protein-coupled receptor 4)
- HGF (hepatocyte growth factor)
- IGFBP7 (insulin like growth factor binding protein 7)
- ITGA9 (integrin subunit alpha 9)
- KDR (kinase insert domain receptor)
- LDB2 (LIM domain binding 2)
- LRRC32 (leucine rich repeat containing 32)
- LYVE1 (lymphatic vessel endothelial hyaluronan receptor 1)
- MMRN1 (multimerin 1)
- MRC1 (mannose receptor C-type 1)
- MYCT1 (MYC target 1)
- NOTCH4 (notch receptor 4)
- PCDH12 (protocadherin 12)
- PDGFRA (platelet derived growth factor receptor alpha)
- PDGFRB (platelet derived growth factor receptor beta)
- PECAM1 (platelet and endothelial cell adhesion molecule 1)
- PLVAP (plasmalemma vesicle associated protein)
- PODN (podocan)
- PREX2 (phosphatidylinositol-3,4,5-trisphosphate dependent Rac exchange factor 2)
- PTGDS (prostaglandin D2 synthase)
- RAMP2 (receptor activity modifying protein 2)
- RAMP3 (receptor activity modifying protein 3)
- RHOJ (ras homolog family member J)
- RNASE1 (ribonuclease A family member 1, pancreatic)
- ROBO4 (roundabout guidance receptor 4)
- S1PR1 (sphingosine-1-phosphate receptor 1)
- SELE (selectin E)
- SELP (selectin P)
- SERPING1 (serpin family G member 1)
- SGIP1 (SH3GL interacting endocytic adaptor 1)
- SHE (Src homology 2 domain containing E)
- SHROOM4 (shroom family member 4)
- SOX17 (SRY-box transcription factor 17)
- SPARC (secreted protein acidic and cysteine rich)
- SPARCL1 (SPARC like 1)
- STAB1 (stabilin 1)
- SYNE1 (spectrin repeat containing nuclear envelope protein 1)
- TAL1 (TAL bHLH transcription factor 1, erythroid differentiation factor)
- TCF4 (transcription factor 4)
- TDRD10 (tudor domain containing 10)
- TEK (TEK receptor tyrosine kinase)
- TIE1 (tyrosine kinase with immunoglobulin like and EGF like domains 1)
- TLR4 (toll like receptor 4)
- TNS1 (tensin 1)
- VCAM1 (vascular cell adhesion molecule 1)
- VSTM4 (V-set and transmembrane domain containing 4)
- VWF (von Willebrand factor)
- ZEB1 (zinc finger E-box binding homeobox 1)
- ZEB2 (zinc finger E-box binding homeobox 2)
- ZNF366 (zinc finger protein 366)
- ZNF521 (zinc finger protein 521)

Gene list: Mesodermal Embryonic Stem cell:Germ
